Organism: Homo sapiens
Source: Harmonizome dataset HMDB Metabolites of Enzymes
Set type: metabolite
Association: protein-metabolite associations by manual literature curation
Measurement: association by literature curation

Genes (34):
APOA1 APOA4 APOA5 APOB APOC3 APOE CD36 CEL CES1 CETP CPT1A CPT1B CPT2 DGAT1 DGAT2 LIPA LIPC LIPE LIPF LIPG LPL MGLL MOGAT1 MOGAT2 MOGAT3
MTTP P4HB PLB1 PNLIP PNLIPRP1 PNLIPRP2 PNPLA3 PNPLA4 SLC27A1

Gene list: TG(16:0/18:4(6Z,9Z,12Z,15Z)/20:1(11Z))
Link: http://www.hmdb.ca/metabolites/HMDB44510
